GO term: branching involved in lymph vessel morphogenesis
Species: Rattus norvegicus
Database: Gene Ontology annotations
Description: The process of the coordinated growth and sprouting of lymph vessels giving rise to the organized lymphatic system.
Identifier: GO:0060854
Parent terms: is a branching morphogenesis of an epithelial tube; part of lymphangiogenesis
Aspect: biological process
Evidence codes: ISO sequence orthology

Genes annotated directly (2):
- Nfatc1 (nuclear factor of activated T-cells 1): acts upstream of or within, ISO
- Tie1 (tyrosine kinase with immunoglobulin-like and EGF-like domains 1): involved in, ISO
